GO term: positive regulation of membrane tubulation
Species: Macaca mulatta
Database: Gene Ontology annotations
Description: Any process that activates or increases the frequency, rate or extent of membrane tubulation.
Identifier: GO:1903527
Synonyms: positive regulation of plasma membrane tubulation; up regulation of membrane tubulation; up regulation of plasma membrane tubulation; up-regulation of membrane tubulation; up-regulation of plasma membrane tubulation; upregulation of membrane tubulation
Parent terms: is a positive regulation of cellular component organization; is a regulation of membrane tubulation
Regulates: positively regulates plasma membrane tubulation
Aspect: biological process
Evidence codes: IBA biological aspect of ancestor; IEA electronic annotation

Genes annotated directly (3):
- ATP10A (ATPase phospholipid transporting 10A (putative)): involved in, IEA
- ASAP1 (ArfGAP with SH3 domain, ankyrin repeat and PH domain 1): involved in, IBA
- SH3GLB1 (SH3 domain containing GRB2 like, endophilin B1): involved in, IEA
